GO term: manganese ion binding
Species: Schizosaccharomyces pombe
Database: Gene Ontology annotations
Description: Binding to a manganese ion (Mn).
Identifier: GO:0030145
Synonyms: manganese binding; Mn binding
Parent terms: is a transition metal ion binding
Aspect: molecular function
Evidence codes: EXP inferred from experiment; IBA biological aspect of ancestor; IDA direct assay; IEA electronic annotation

Genes annotated directly (6):
- sod2 (manganese superoxide dismutase): enables, IDA PMID:11350071; IBA
- cyr1 (adenylate cyclase): enables, IDA PMID:2178979
- aru1 (arginase Aru1): enables, IBA
- car1 (arginase Car1): enables, IBA
- mre11 (Mre11 nuclease): enables, IDA PMID:22705791; IEA
- caf1 (CCR4-NOT core DEDD family RNase subunit Caf1): enables, EXP PMID:19307292

Genes annotated directly: enables, IEA (4):
- dcp2 (mRNA-decapping complex catalytic subunit Dcp2)
- icp55 (peptidase Icp55)
- pcd1 (coenzyme A diphosphatase)
- ysp2 (peptidase family M17 cytoplasmic leucyl aminopeptidase yspII (LAP yspII))
